# GOMF_PHOSPHATIDYLCHOLINE_TRANSFER_ACTIVITY

Organism: Homo sapiens
Source: MSigDB 2026.2.Hs, GO molecular function

phosphatidylcholine transfer activity

Members (8):
- MTTP (microsomal triglyceride transfer protein)
- PITPNA (phosphatidylinositol transfer protein alpha)
- PITPNB (phosphatidylinositol transfer protein beta)
- STARD7 (StAR related lipid transfer domain containing 7)
- SCP2 (sterol carrier protein 2)
- ABCA3 (ATP binding cassette subfamily A member 3)
- PLTP (phospholipid transfer protein)
- TMEM63B (transmembrane protein 63B)

Exact source: GO:0120019
